peptidyl-lysine hydroxylation to 5-hydroxy-L-lysine
Bos taurus, Gene Ontology annotations

The hydroxylation of peptidyl-lysine to peptidyl-5-hydroxy-L-lysine.

Identifier: GO:0018395
Parent terms: is a peptidyl-lysine hydroxylation
Aspect: biological process
Evidence codes: ISS sequence or structural similarity

Genes annotated directly (1):
- JMJD6 (jumonji domain containing 6, arginine demethylase and lysine hydroxylase): involved in, ISS
